Disease: amelogenesis imperfecta type 1F
Species: Xenopus laevis
Database: Alliance of Genome Resources disease annotations
Description: An amelogenesis imperfecta that has material basis in homozygous mutation in the ameloblastin gene (AMBN) on chromosome 4q13.
Identifier: DOID:0110065
Synonyms: AI1F; AMBN-RELATED CONDITION; amelogenesis imperfecta, hypoplastic type 1F; amelogenesis imperfecta, hypoplastic type IF; amelogenesis imperfecta type IF
Parent terms: is a autosomal recessive disease; is a amelogenesis imperfecta
Evidence codes: IEA electronic annotation

Associated genes (2):
- ambn.L (ameloblastin L homeolog): implicated via orthology, IEA based on AMBN (Hsa)
- ambn.S (ameloblastin S homeolog): implicated via orthology, IEA based on AMBN (Hsa)
